NLRP6 inflammasome complex assembly
Rattus norvegicus, Gene Ontology annotations

The aggregation, arrangement and bonding together of a set of components to form a NLRP6 inflammasome complex.

Identifier: GO:0140739
Parent terms: is a canonical inflammasome complex assembly
Aspect: biological process
Evidence codes: ISO sequence orthology; ISS sequence or structural similarity

Genes annotated directly (1):
- Nlrp6 (NLR family, pyrin domain containing 6): involved in, ISS; ISO
